# neurodevelopmental disorder with parkinsonism or other movement abnormalities

Organism: Mus musculus
Source: Alliance of Genome Resources disease annotations
Evidence codes: IEA electronic annotation

An autosomal recessive intellectual developmental disorder that is characterized by mild to severe developmental delay or intellectual disability and movement abnormalities including spasticity, early onset-parkinsonism with dystonia, myoclonus, or a combination of these and that has material basis in homozygous or compound heterozygous mutation in the EPG5 gene on chromosome 18q12-q21.

Associated genes (1):
- Epg5 (ectopic P-granules 5 autophagy tethering factor): implicated via orthology, IEA based on EPG5 (Hsa)

Identifier: DOID:0051076
Synonyms: NEDPAM
Parent terms: is a autosomal recessive intellectual developmental disorder
